# spermine biosynthesis II

Organism: Mus musculus
Source: MouseCyc, ConsensusPathDB

Genes (8):
- Azin1 (antizyme inhibitor 1)
- Azin2 (antizyme inhibitor 2)
- Oaz1 (ornithine decarboxylase antizyme 1)
- Oaz2 (ornithine decarboxylase antizyme 2)
- Oaz3 (ornithine decarboxylase antizyme 3)
- Odc1 (ornithine decarboxylase, structural 1)
- Sms (spermine synthase)
- Srm (spermidine synthase)
